Organism: Mus musculus
Source: Gene Ontology annotations
Aspect: biological process
Evidence codes: IBA biological aspect of ancestor; IDA direct assay; IEA electronic annotation; IGI genetic interaction; IMP mutant phenotype; ISO sequence orthology; ISS sequence or structural similarity

Genes annotated directly (105):
- Adam8 (a disintegrin and metallopeptidase domain 8): involved in, IDA PMID:20683884
- Adora3 (adenosine A3 receptor): acts upstream of or within, IDA (positively regulates phosphatidylinositol 3-kinase/protein kinase B signal transduction) PMID:12817016
- Angpt1 (angiopoietin 1): acts upstream of or within, IDA PMID:19409199 | involved in, IEA; ISO
- Arrb2 (arrestin, beta 2): involved in, IMP PMID:16051150; IMP (has input AKT kinase; occurs in primitive cardiac myocyte; part of cardiac muscle cell differentiation) PMID:24974728; ISO
- Axl (AXL receptor tyrosine kinase): acts upstream of or within, IGI with Gas6 (occurs in platelet) PMID:15650770; IMP (occurs in carotid artery) PMID:16627783 | involved in, IMP PMID:16723520; IBA; IEA
- Bag4 (BCL2-associated athanogene 4): involved in, IMP PMID:21712384
- Btbd10 (BTB domain containing 10): involved in, IDA PMID:18160256
- C1qtnf1 (C1q and tumor necrosis factor related protein 1): acts upstream of or within, IDA PMID:18783346
- C1qtnf12 (C1q and tumor necrosis factor related 12): acts upstream of or within, IDA (positively regulates phosphatidylinositol 3-kinase/protein kinase B signal transduction) PMID:22275362
- C1qtnf3 (C1q and tumor necrosis factor related protein 3): acts upstream of or within, IDA (positively regulates phosphatidylinositol 3-kinase/protein kinase B signal transduction) PMID:20952387
- Cat (catalase): acts upstream of or within, IDA PMID:15020231
- Ccdc88a (coiled coil domain containing 88A): involved in, IDA PMID:15753085
- Cd19 (CD19 antigen): involved in, IMP PMID:9382888; ISS; ISO
- Cd28 (CD28 antigen): acts upstream of or within, IDA (positively regulates phosphatidylinositol 3-kinase/protein kinase B signal transduction) PMID:23589618
- Cdc42 (cell division cycle 42): acts upstream of or within, IMP PMID:15728722
- Chi3l1 (chitinase 3 like 1): involved in, IDA PMID:21546314; IEA; ISO
- Csf1r (colony stimulating factor 1 receptor): involved in, IMP PMID:21610095
- Cxcl12 (C-X-C motif chemokine ligand 12): acts upstream of or within, IGI with Tpbg (occurs in fibroblast) PMID:22956548
- Dag1 (dystroglycan 1): involved in, IMP (part of negative regulation of apoptotic process; occurs in myotube) PMID:12402286
- Epha8 (Eph receptor A8): involved in, IDA PMID:11416136
- Erbb4 (erb-b2 receptor tyrosine kinase 4): acts upstream of or within, IGI with Nrg1 (occurs in sensory neuron) PMID:18458158
- Erfe (erythroferrone): involved in, IMP PMID:30566056; ISO; IEA
- Extl3 (exostosin-like glycosyltransferase 3): involved in, IDA (part of positive regulation of keratinocyte proliferation) PMID:22727489; IDA (part of negative regulation of keratinocyte differentiation) PMID:22727489; IDA (part of negative regulation of inflammatory response to wounding) PMID:27830702; IEA; 1 more
- F2 (coagulation factor II): acts upstream of or within, IGI with Serpine2 PMID:18398001; IGI with F2r PMID:18398001
- F2r (coagulation factor II thrombin receptor): acts upstream of or within, IGI with F2 PMID:18398001 | involved in, IDA PMID:20215560
- F2rl1 (F2R like trypsin receptor 1): involved in, IDA PMID:20215560
- Fer (FER tyrosine kinase): acts upstream of positive effect, IDA PMID:11006284
- Fgf2 (fibroblast growth factor 2): acts upstream of or within, IDA (positively regulates phosphatidylinositol 3-kinase/protein kinase B signal transduction) PMID:16858399 | involved in, IEA; ISO
- Gas6 (growth arrest specific 6): acts upstream of or within, IGI with Tyro3 (occurs in platelet) PMID:15650770; IGI with Axl (occurs in platelet) PMID:15650770; IGI with Mertk (occurs in platelet) PMID:15650770; IMP (occurs in erythroblast) PMID:18188450 | involved in, ISS; IBA; ISO; IEA
- Gcnt2 (glucosaminyl (N-acetyl) transferase 2): involved in, IMP PMID:21750175; ISO
- Gpx1 (glutathione peroxidase 1): acts upstream of or within, IMP PMID:15663476
- Hcst (hematopoietic cell signal transducer): involved in, IEA; IBA; ISO
- Hpse (heparanase): involved in, IDA PMID:17689495; IEA; ISO
- Igf1 (insulin-like growth factor 1): acts upstream of or within, IDA PMID:19208758; IDA (positively regulates phosphatidylinositol 3-kinase/protein kinase B signal transduction) PMID:21413931 | involved in, IBA; ISO; IEA
- Igf1r (insulin-like growth factor I receptor): acts upstream of or within, IMP (positively regulates phosphatidylinositol 3-kinase/protein kinase B signal transduction) PMID:18451178 | involved in, IBA; ISO; IEA
- Igf2 (insulin-like growth factor 2): involved in, IMP (part of insulin receptor signaling pathway; causally upstream of positive regulation of glycogen biosynthetic process) PMID:20032056; IBA; IEA; ISO
- Igfbp5 (insulin-like growth factor binding protein 5): acts upstream of or within, IMP PMID:18762576
- Ins2 (insulin II): acts upstream of or within, IDA (positively regulates 1-phosphatidylinositol-3-kinase activity) PMID:11375348 | involved in, ISO
- Insr (insulin receptor): involved in, IMP (part of insulin receptor signaling pathway; causally upstream of positive regulation of glycogen biosynthetic process) PMID:20032056; IBA; IEA; ISO
- Irs1 (insulin receptor substrate 1): acts upstream of or within, IMP (occurs in adipocyte) PMID:11375348 | involved in, ISO; IEA
- Irs2 (insulin receptor substrate 2): involved in, IMP (occurs in adipocyte) PMID:11375348; IEA
- Irs3 (insulin receptor substrate 3): involved in, IMP PMID:11375348
- Irs4 (insulin receptor substrate 4): involved in, IEA
- Itsn1 (intersectin 1 (SH3 domain protein 1A)): acts upstream of or within, IDA PMID:17875942
- Jak2 (Janus kinase 2): involved in, IMP (part of cytokine-mediated signaling pathway) PMID:7782332
- Klk1b4 (kallikrein 1-related pepidase b4): acts upstream of or within, IDA PMID:15728722
- Lama1 (laminin, alpha 1): involved in, IMP (occurs in myotube; part of negative regulation of apoptotic process) PMID:12402286
- Lep (leptin): involved in, IDA PMID:16825198; IDA PMID:20620997; ISS; ISO; 1 more
- Lin28a (lin-28 homolog A): involved in, IDA PMID:21962509
- Meis3 (Meis homeobox 3): acts upstream of or within, IMP PMID:21059917
- Mertk (MER proto-oncogene tyrosine kinase): acts upstream of or within, IGI with Gas6 (occurs in platelet) PMID:15650770 | involved in, IEA
- Mir205 (microRNA 205): acts upstream of or within, IMP (positively regulates phosphatidylinositol 3-kinase/protein kinase B signal transduction) PMID:23974039
- Mir494 (microRNA 494): acts upstream of or within, IDA PMID:20837890
- Mtor (mechanistic target of rapamycin kinase): acts upstream of or within, ISO | involved in, ISO
- Mup1 (major urinary protein 1): involved in, IDA PMID:19336396
- Mydgf (myeloid derived growth factor): involved in, IDA PMID:25581518
- Myorg (myogenesis regulating glycosidase (putative)): acts upstream of or within, IMP PMID:19706595
- Ndp (Norrie disease (pseudoglioma) (human)): acts upstream of or within, IDA PMID:29079753
- Ngf (nerve growth factor): involved in, IDA PMID:19036963
- Nox4 (NADPH oxidase 4): involved in, IMP PMID:17942966
- Nrg1 (neuregulin 1): acts upstream of or within, IDA (positively regulates phosphatidylinositol 3-kinase/protein kinase B signal transduction) PMID:20448149
- Ntrk1 (neurotrophic tyrosine kinase, receptor, type 1): involved in, IBA; ISO; IEA
- Ntrk2 (neurotrophic tyrosine kinase, receptor, type 2): involved in, ISS; IBA; ISO
- Ntrk3 (neurotrophic tyrosine kinase, receptor, type 3): involved in, IBA; IEA; ISO
- Nts (neurotensin): acts upstream of, ISO
- Osbpl8 (oxysterol binding protein-like 8): acts upstream of or within, IMP PMID:21441927 | involved in, IMP (occurs in cardiac muscle cell; part of cellular response to insulin stimulus) PMID:23812417
- Pdgfa (platelet derived growth factor, alpha): involved in, ISS; IBA; IEA; ISO
- Pdgfb (platelet derived growth factor subunit B): acts upstream of or within, IGI with Nherf1 (positively regulates phosphatidylinositol 3-kinase/protein kinase B signal transduction) PMID:16456542; IGI with Nherf2 (positively regulates phosphatidylinositol 3-kinase/protein kinase B signal transduction) PMID:16456542 | involved in, ISS; IBA; ISO
- Pdgfrb (platelet derived growth factor receptor, beta polypeptide): involved in, IDA PMID:17942966; ISS; IEA; ISO
- Pdpk1 (3-phosphoinositide dependent protein kinase 1): involved in, IEA
- Phb1 (prohibitin 1): involved in, ISS; IEA
- Pik3ap1 (phosphoinositide-3-kinase adaptor protein 1): involved in, IMP PMID:22187458; IMP PMID:22187460
- Pik3r5 (phosphoinositide-3-kinase regulatory subunit 5): involved in, ISS; IBA
- Plxnb1 (plexin B1): involved in, IMP PMID:19788569
- Ppard (peroxisome proliferator activator receptor delta): acts upstream of or within, IDA (positively regulates phosphatidylinositol 3-kinase/protein kinase B signal transduction) PMID:16581799
- Prkca (protein kinase C, alpha): involved in, IDA (part of negative regulation of cytokine production involved in inflammatory response) PMID:21083424
- Pros1 (protein S (alpha)): involved in, IDA PMID:21084607
- Prr5 (proline rich 5 (renal)): acts upstream of or within, IGI with Prr5l (positively regulates phosphatidylinositol 3-kinase/protein kinase B signal transduction) PMID:21413931; IMP (positively regulates phosphatidylinositol 3-kinase/protein kinase B signal transduction) PMID:21413931 | involved in, IBA
- Prr5l (proline rich 5 like): acts upstream of or within, IGI with Prr5 (positively regulates phosphatidylinositol 3-kinase/protein kinase B signal transduction) PMID:21413931 | involved in, IBA
- Ptk2b (PTK2 protein tyrosine kinase 2 beta): acts upstream of positive effect, IMP PMID:12960403
- Rac1 (Rac family small GTPase 1): acts upstream of or within, IMP PMID:15728722
- Reln (reelin): involved in, IDA PMID:21664258; IDA (occurs in hippocampal neuron) PMID:21664258
- Rgl2 (ral guanine nucleotide dissociation stimulator-like 2): acts upstream of or within, IDA PMID:24069211
- Rictor (RPTOR independent companion of MTOR, complex 2): acts upstream of or within, ISO | involved in, ISS; IBA; ISO; IEA
- Sema5a (sema domain, seven thrombospondin repeats (type 1 and type 1-like), transmembrane domain (TM) and short cytoplasmic domain, (semaphorin) 5A): involved in, IDA PMID:19850054
- Serpina12 (serine (or cysteine) peptidase inhibitor, clade A (alpha-1 antiproteinase, antitrypsin), member 12): acts upstream of or within, IMP (positively regulates phosphatidylinositol 3-kinase/protein kinase B signal transduction) PMID:22837305
- Sesn2 (sestrin 2): acts upstream of or within, IMP PMID:22958918
- Sirt1 (sirtuin 1): involved in, IMP PMID:20620997
- Specc1l (sperm antigen with calponin homology and coiled-coil domains 1-like): acts upstream of or within, IMP PMID:26787558
- Stk3 (serine/threonine kinase 3): acts upstream of or within, IGI with Tnf (positively regulates phosphatidylinositol 3-kinase/protein kinase B signal transduction) PMID:20080598; IGI with Stk4 (positively regulates phosphatidylinositol 3-kinase/protein kinase B signal transduction) PMID:20080598
- Stox1 (storkhead box 1): involved in, IMP (occurs in auditory epithelial cell; causally upstream of positive regulation of epithelial cell proliferation) PMID:25677106
- Tcf7l2 (transcription factor 7 like 2, T cell specific, HMG box): acts upstream of, ISO
- Tek (TEK receptor tyrosine kinase): acts upstream of or within positive effect, ISS | involved in, IBA; ISO
- Thpo (thrombopoietin): involved in, IDA PMID:22128142; IEA; ISO
- Tmem100 (transmembrane protein 100): acts upstream of or within, IMP PMID:22783020
- Tnf (tumor necrosis factor): acts upstream of or within, IDA (positively regulates phosphatidylinositol 3-kinase/protein kinase B signal transduction) PMID:20080598 | involved in, ISO; IEA
- Tnfsf11 (tumor necrosis factor (ligand) superfamily, member 11): acts upstream of or within, IMP (positively regulates phosphatidylinositol 3-kinase/protein kinase B signal transduction) PMID:11051546
- Tpbg (trophoblast glycoprotein): acts upstream of or within, IGI with Cxcl12 (occurs in fibroblast) PMID:22956548
- Trem2 (triggering receptor expressed on myeloid cells 2): involved in, IMP (happens during neuroinflammatory response; part of regulation of oxidative stress-induced neuron intrinsic apoptotic signaling pathway; occurs in hippocampal pyramidal neuron; happens during cellular response to magnesium starvation) PMID:30684126
- Tyro3 (TYRO3 protein tyrosine kinase 3): acts upstream of or within, IGI with Gas6 (occurs in platelet) PMID:15650770 | involved in, IMP PMID:21084607; IEA
- Ube3a (ubiquitin protein ligase E3A): acts upstream of or within, IMP PMID:16254014
- Vav2 (vav guanine nucleotide exchange factor 2): acts upstream of or within, IGI with Vav3 PMID:15728722 | involved in, IBA
- Vav3 (vav guanine nucleotide exchange factor 3): acts upstream of or within, IGI with Vav2 PMID:15728722 | involved in, IBA
- Vegfa (vascular endothelial growth factor A): involved in, IDA (occurs in neuroendocrine cell; part of VEGF-activated neuropilin signaling pathway) PMID:21828096; ISO
- Wnt5a (WNT family member 5A): acts upstream of, ISO

Genes annotated directly: involved in, IBA (6):
Ddr1, Ddr2, Pdgfc, Pdgfd, Ryk, Vav1

Genes annotated directly: involved in, IEA; ISO (42):
- Adra2a (adrenergic receptor, alpha 2a)
- Adra2c (adrenergic receptor, alpha 2c)
- Adtrp (androgen dependent TFPI regulating protein)
- Akt1 (Akt serine/threonine kinase 1)
- Ambra1 (autophagy/beclin 1 regulator 1)
- Calcr (calcitonin receptor)
- Cbl (Cbl proto-oncogene)
- Ccr7 (C-C motif chemokine receptor 7)
- Csf3 (colony stimulating factor 3 (granulocyte))
- Egf (epidermal growth factor)
- Egfr (epidermal growth factor receptor)
- Eng (endoglin)
- Fermt2 (fermitin family member 2)
- Fgr (FGR proto-oncogene, Src family tyrosine kinase)
- Fn1 (fibronectin 1)
- Hax1 (HCLS1 associated X-1)
- Hbegf (heparin-binding EGF-like growth factor)
- Hcls1 (hematopoietic cell specific Lyn substrate 1)
- Hgf (hepatocyte growth factor)
- Il18 (interleukin 18)
- Il1b (interleukin 1 beta)
- Itgb1 (integrin beta 1 (fibronectin receptor beta))
- Mst1r (macrophage stimulating 1 receptor (c-met-related tyrosine kinase))
- Mtdh (metadherin)
- Nedd4 (neural precursor cell expressed, developmentally down-regulated 4)
- Park7 (Parkinson disease (autosomal recessive, early onset) 7)
- Pecam1 (platelet/endothelial cell adhesion molecule 1)
- Pik3ca (phosphatidylinositol-4,5-bisphosphate 3-kinase catalytic subunit alpha)
- Pik3cg (phosphatidylinositol-4,5-bisphosphate 3-kinase catalytic subunit gamma)
- Pink1 (PTEN induced putative kinase 1)
- Prkd1 (protein kinase D1)
- Ptpn11 (protein tyrosine phosphatase, non-receptor type 11)
- Ptpn6 (protein tyrosine phosphatase, non-receptor type 6)
- Ramp3 (receptor (calcitonin) activity modifying protein 3)
- Rtn4 (reticulon 4)
- Sema3e (sema domain, immunoglobulin domain (Ig), short basic domain, secreted, (semaphorin) 3E)
- Slc9d1 (solute carrier family 9 member D1)
- Spry2 (sprouty RTK signaling antagonist 2)
- Tgfb1 (transforming growth factor, beta 1)
- Tgfbr1 (transforming growth factor, beta receptor I)
- Unc5b (unc-5 netrin receptor B)
- Wnt16 (WNT family member 16)

Genes annotated directly: involved in, ISO (32):
- Adra2b (adrenergic receptor, alpha 2b)
- Agt (angiotensinogen)
- Cass4 (Cas scaffolding protein family member 4)
- Ccl21b (C-C motif chemokine ligand 21B (leucine))
- Cntf (ciliary neurotrophic factor)
- Cx3cr1 (C-X3-C motif chemokine receptor 1)
- Erbb2 (erb-b2 receptor tyrosine kinase 2)
- Fgfr1 (fibroblast growth factor receptor 1)
- Flt1 (FMS-like tyrosine kinase 1)
- Fpr2 (formyl peptide receptor 2)
- Fpr3 (formyl peptide receptor 3)
- Gdnf (glial cell line derived neurotrophic factor)
- Iapp (islet amyloid polypeptide)
- Il1r1 (interleukin 1 receptor, type I)
- Il6 (interleukin 6)
- Ilk (integrin linked kinase)
- Ins1 (insulin I)
- Maz (MYC-associated zinc finger protein (purine-binding transcription factor))
- Ngfr (nerve growth factor receptor (TNFR superfamily, member 16))
- Nrxn1 (neurexin I)
- Ntf3 (neurotrophin 3)
- Osm (oncostatin M)
- P2rx4 (purinergic receptor P2X, ligand-gated ion channel 4)
- P2ry12 (purinergic receptor P2Y, G-protein coupled 12)
- Phlpp1 (PH domain and leucine rich repeat protein phosphatase 1)
- Pld2 (phospholipase D2)
- Ptprj (protein tyrosine phosphatase receptor type J)
- Rara (retinoic acid receptor, alpha)
- Thbs1 (thrombospondin 1)
- Txn1 (thioredoxin 1)
- Vegfb (vascular endothelial growth factor B)
- Xbp1 (X-box binding protein 1)

Genes annotated directly: involved in, ISS (5):
- Mup4 (major urinary protein 4)
- Mup11 (major urinary protein 11)
- Mup2 (major urinary protein 2)
- Mup3 (major urinary protein 3)
- Mup5 (major urinary protein 5)

Genes annotated directly: acts upstream of or within, ISO (10):
- Dcn (decorin)
- Ep300 (E1A binding protein p300)
- Gsk3b (glycogen synthase kinase 3 beta)
- Il17a (interleukin 17A)
- Il33 (interleukin 33)
- Mapkap1 (mitogen-activated protein kinase associated protein 1)
- Mlst8 (MTOR associated protein, LST8 homolog (S. cerevisiae))
- Reg3a (regenerating islet-derived 3 alpha)
- Rps6kb1 (ribosomal protein S6 kinase B1)
- Tbk1 (TANK-binding kinase 1)

Genes annotated directly: involved in, ISS; IEA; ISO (14):
- Fshr (follicle stimulating hormone receptor)
- Gata3 (GATA binding protein 3)
- Gdf15 (growth differentiation factor 15)
- Gfral (GDNF family receptor alpha like)
- Itgb1bp1 (integrin beta 1 binding protein 1)
- Ltk (leukocyte tyrosine kinase)
- Mfhas1 (malignant fibrous histiocytoma amplified sequence 1)
- Myoc (myocilin)
- Nkx3-1 (NK3 homeobox 1)
- Ret (ret proto-oncogene)
- Selp (selectin, platelet)
- Sema4d (sema domain, immunoglobulin domain (Ig), transmembrane domain (TM) and short cytoplasmic domain, (semaphorin) 4D)
- Tgfb2 (transforming growth factor, beta 2)
- Tspyl5 (testis-specific protein, Y-encoded-like 5)

Genes annotated directly: involved in, ISO; IEA (8):
Adora1, Agap2, Arfgef1, Cx3cl1, Fyn, Grm2, Hnf1a, Src

Genes annotated directly: involved in, ISS; ISO (7):
- Cpne1 (copine I)
- C1qbp (complement component 1, q subcomponent binding protein)
- Ccl21a (C-C motif chemokine ligand 21 (serine))
- Fam110c (family with sequence similarity 110, member C)
- Fgfr3 (fibroblast growth factor receptor 3)
- Ccl19 (C-C motif chemokine ligand 19)
- Ptk2 (PTK2 protein tyrosine kinase 2)

Genes annotated directly: involved in, ISS; ISO; IEA (4):
- Ccl5 (C-C motif chemokine ligand 5)
- Gper1 (G protein-coupled estrogen receptor 1)
- Rasd2 (RASD family, member 2)
- Kdr (kinase insert domain protein receptor)

GO term: positive regulation of phosphatidylinositol 3-kinase/protein kinase B signal transduction
Any process that activates or increases the frequency, rate or extent of phosphatidylinositol 3-kinase/protein kinase B signal transduction.
Identifier: GO:0051897
Synonyms: positive regulation of phosphatidylinositol 3-kinase signaling/protein kinase B signal transduction; positive regulation of PI3K-PKB/Akt pathway; positive regulation of PI3K/Akt signal transduction; positive regulation of PI3K/PKB signal transduction
Parent terms: is a regulation of phosphatidylinositol 3-kinase/protein kinase B signal transduction; is a positive regulation of intracellular signal transduction
Regulates: positively regulates phosphatidylinositol 3-kinase/protein kinase B signal transduction
